# GOBP_MITOCHONDRION_ORGANIZATION

Organism: Homo sapiens
Source: MSigDB 2026.2.Hs, GO biological process

mitochondrion organization

Members (365):
ACAA2, ACAD9, ADCK1, AFG1L, AGK, AGTPBP1, AIFM1, AIFM2, AKT1, AKT3, APOO, APOOL, ATAD3A, ATAD3B, ATAD3C, ATF2, ATG3, ATP13A2, ATP23, ATP2A1, ATP5F1D, ATP7A, ATPAF1, ATPAF2, AURKA,
BAD, BAK1, BAX, BBC3, BCL2, BCL2A1, BCL2L1, BCL2L10, BCL2L11, BCL2L2, BCS1L, BID, BIK, BLOC1S2, BMF, BNIP3, BNIP3L, BOK, C11orf65, CAMK2A, CASP1, CASP2, CASP6, CAV2, CCAR2,
CEP89, CHCHD10, CHCHD2, CHCHD3, CHCHD4, CHCHD6, CHCHD7, CIBAR1, CLPP, CLU, CLUH, CMC1, CNTNAP1, COA1, COA3, COA4, COA5, COA6, COA7, COA8, COX11, COX14, COX16, COX17, COX18,
COX19, COX20, COX7A1, COX7A2L, CXADR, CYRIB, DCN, DDHD1, DMAC1, DMAC2, DNAJA3, DNAJC11, DNM1L, ECSIT, EDN1, EDNRA, ENDOG, EP300, ERBB4, FAM162A, FANCG, FASTKD3, FEZ1, FIS1, FMC1,
FOXRED1, FUNDC1, FXN, FZD9, GABPB1, GDAP1, GGCT, GHITM, GOLPH3, GPER1, GPX1, GSK3A, GSK3B, GTPBP8, GZMK, HGF, HIGD1A, HIGD1B, HIGD1C, HIGD2A, HIGD2B, HIP1R, HK2, HRK, HSD17B10,
HSPA1A, HSPA9, HSPD1, HTRA2, HUWE1, IFI6, IFIT2, IGF1, IMMT, INF2, IRGM, KDR, KIF28P, LETM1, LETM2, LETMD1, LIG3, LONP1, LRRK2, LYRM2, LYRM7, MAIP1, MAPT, MARCHF5, MARCKS,
MCL1, MCU, MFF, MFN1, MFN2, MGARP, MICOS10, MICOS13, MICU1, MIEF1, MIEF2, MIGA1, MIGA2, MIMS1, MIR17, MIR29A, MIR29B1, MIR29C, MISO1, MIURF, MLLT11, MMP9, MOAP1, MPV17L, MSTO1,
MT-ND1, MT-ND2, MT-ND4, MT-ND5, MT-ND6, MTCH1, MTCH2, MTFP1, MTFR1, MTFR1L, MTFR2, MTLN, MTM1, MTX1, MTX2, MTX3, MUL1, MYH14, MYO19, NAIF1, NDUFA13, NDUFA6, NDUFAF1, NDUFAF2, NDUFAF3,
NDUFAF4, NDUFAF5, NDUFAF6, NDUFAF7, NDUFAF8, NDUFC2, NDUFS1, NDUFS2, NDUFS3, NDUFS4, NDUFS5, NDUFS7, NDUFS8, NIPSNAP2, NME3, NOA1, NOL3, NOS3, NPTX1, NUBPL, OCIAD2, OMA1, OPA1, OXA1L, PARK7,
PARL, PARP1, PDE2A, PET100, PET117, PGAM5, PHB1, PHB2, PID1, PINK1, PISD, PKD1, PLAUR, PLD6, PLEC, PLSCR3, PMAIP1, PNKD, PNPT1, PPARG, PPARGC1A, PPIF, PPM1K, PRDX3, PRELID1,
PRELID3B, PRKACA, PRKN, PRMT6, PRNP, PSMD10, PTCD2, PTPMT1, PYCARD, PYROXD2, RAB29, RAB32, RAB38, RAB5IF, RALA, RALBP1, RAP1GDS1, RCC1L, RHOT1, RHOT2, ROMO1, RTL10, SAMM50, SCO1, SCO2,
SDHAF1, SDHAF2, SDHAF3, SDHAF4, SFN, SIRT3, SIRT4, SIRT5, SIRT7, SIVA1, SLC25A33, SLC25A46, SLC25A5, SLC30A9, SLC35F6, SMAD3, SMIM20, SOD2, SPATA18, SPATA19, SPIRE1, SQSTM1, SSBP1, STARD7, STAT2,
STMP1, STOML2, STOX1, STPG1, SUPV3L1, SURF1, TAFAZZIN, TERT, TFRC, THEM4, THG1L, TIMM10, TIMM10B, TIMM13, TIMM21, TIMM22, TIMM29, TIMM50, TIMM8A, TIMM8B, TIMM9, TIMMDC1, TMEM102, TMEM11, TMEM126A,
TMEM126B, TMEM135, TMEM14A, TMEM186, TMEM223, TMEM242, TMEM70, TMX2, TNFSF10, TOMM20, TOMM22, TOMM40, TOMM5, TOMM6, TOMM7, TOMM70, TP53, TRABD, TRIAP1, TTC19, UCP2, UQCC1, UQCC2, UQCC3, UQCC4,
UQCC5, UQCC6, UQCRFS1, USP30, VAT1, VDAC2, VPS13A, VPS13C, VPS13D, VPS35, VPS54, WASF1, WDR81, YME1L1, ZNF205

Exact source: GO:0007005
